# Cholinergic synapse

Organism: Mus musculus
Source: miEAA, KEGG mature

microRNAs (229):
mmu-miR-322-5p, mmu-miR-30d-5p, mmu-miR-378a-3p, mmu-miR-3470b, mmu-miR-199a-3p, mmu-miR-542-3p, mmu-miR-208a-5p, mmu-miR-466k, mmu-miR-466d-3p, mmu-miR-10b-5p, mmu-miR-669c-3p, mmu-miR-362-5p, mmu-miR-324-3p, mmu-miR-203-3p, mmu-miR-3098-3p, mmu-miR-143-3p, mmu-miR-3087-3p, mmu-miR-759, mmu-miR-363-5p, mmu-miR-717, mmu-miR-466d-5p, mmu-miR-150-5p, mmu-miR-1954, mmu-miR-3089-5p, mmu-miR-214-3p,
mmu-miR-875-3p, mmu-miR-466a-5p, mmu-miR-1964-5p, mmu-miR-146a-5p, mmu-miR-1192, mmu-miR-342-3p, mmu-miR-3110-5p, mmu-miR-302a-3p, mmu-miR-216b-5p, mmu-miR-504-5p, mmu-miR-10a-3p, mmu-miR-148b-3p, mmu-miR-669e-5p, mmu-miR-873a-5p, mmu-miR-19a-3p, mmu-miR-669o-3p, mmu-miR-876-5p, mmu-miR-1187, mmu-miR-34b-5p, mmu-miR-295-3p, mmu-miR-146a-3p, mmu-miR-1941-3p, mmu-miR-693-5p, mmu-miR-1264-3p, mmu-miR-223-3p,
mmu-miR-539-3p, mmu-miR-3082-5p, mmu-miR-16-5p, mmu-miR-302d-3p, mmu-miR-1898, mmu-miR-3105-3p, mmu-miR-207, mmu-miR-3471, mmu-miR-5125, mmu-miR-27a-5p, mmu-miR-466e-5p, mmu-miR-5101, mmu-miR-669m-3p, mmu-miR-1907, mmu-miR-694, mmu-miR-7b-5p, mmu-miR-132-3p, mmu-miR-26a-5p, mmu-miR-297a-5p, mmu-miR-19b-3p, mmu-miR-467g, mmu-miR-669f-3p, mmu-miR-431-5p, mmu-miR-134-5p, mmu-miR-1981-5p,
mmu-miR-758-3p, mmu-miR-153-3p, mmu-miR-29b-3p, mmu-miR-3085-3p, mmu-miR-466n-3p, mmu-miR-3097-3p, mmu-miR-466p-5p, mmu-miR-488-3p, mmu-miR-380-3p, mmu-miR-10a-5p, mmu-miR-3059-5p, mmu-miR-105, mmu-miR-1195, mmu-miR-466o-3p, mmu-miR-146b-5p, mmu-miR-204-5p, mmu-miR-878-5p, mmu-miR-195a-5p, mmu-miR-34a-5p, mmu-miR-466i-5p, mmu-miR-30a-5p, mmu-miR-3078-5p, mmu-miR-449a-5p, mmu-miR-294-3p, mmu-miR-429-3p,
mmu-miR-291a-3p, mmu-miR-1927, mmu-miR-466i-3p, mmu-miR-669c-5p, mmu-miR-1198-5p, mmu-miR-181a-5p, mmu-miR-1190, mmu-miR-148a-3p, mmu-miR-495-3p, mmu-miR-1904, mmu-miR-882, mmu-miR-5127, mmu-miR-297b-5p, mmu-miR-126a-3p, mmu-miR-7a-2-3p, mmu-miR-5113, mmu-miR-297b-3p, mmu-miR-467f, mmu-miR-709, mmu-miR-302b-3p, mmu-miR-15b-5p, mmu-miR-335-3p, mmu-miR-17-5p, mmu-miR-190a-5p, mmu-miR-381-3p,
mmu-miR-199b-3p, mmu-miR-152-3p, mmu-miR-1912-3p, mmu-miR-503-5p, mmu-miR-15a-5p, mmu-miR-741-3p, mmu-miR-466e-3p, mmu-miR-149-5p, mmu-miR-511-3p, mmu-let-7b-5p, mmu-miR-425-5p, mmu-miR-362-3p, mmu-miR-292a-5p, mmu-miR-346-5p, mmu-miR-375-3p, mmu-miR-669g, mmu-miR-125b-2-3p, mmu-miR-1896, mmu-miR-301b-3p, mmu-miR-3473a, mmu-miR-466g, mmu-miR-5135, mmu-miR-466f-3p, mmu-miR-497a-5p, mmu-miR-129-1-3p,
mmu-miR-344-3p, mmu-miR-384-5p, mmu-miR-145a-5p, mmu-miR-669b-5p, mmu-miR-301a-3p, mmu-miR-466l-5p, mmu-miR-155-5p, mmu-miR-7a-5p, mmu-miR-129-2-3p, mmu-miR-130a-3p, mmu-miR-466q, mmu-miR-3100-3p, mmu-miR-669a-3-3p, mmu-miR-297c-5p, mmu-miR-669a-3p, mmu-miR-672-3p, mmu-miR-101a-3p, mmu-miR-30b-5p, mmu-miR-7a-1-3p, mmu-miR-466c-3p, mmu-miR-377-3p, mmu-miR-466p-3p, mmu-miR-1b-5p, mmu-miR-182-5p, mmu-miR-128-3p,
mmu-miR-466a-3p, mmu-miR-122-5p, mmu-miR-129-5p, mmu-miR-142a-3p, mmu-miR-103-3p, mmu-miR-3095-5p, mmu-miR-466l-3p, mmu-miR-30c-5p, mmu-miR-33-5p, mmu-miR-683, mmu-miR-692, mmu-miR-139-5p, mmu-miR-669n, mmu-miR-1958, mmu-miR-339-5p, mmu-miR-1199-5p, mmu-miR-541-5p, mmu-miR-1191a, mmu-miR-29c-3p, mmu-miR-509-5p, mmu-miR-323-3p, mmu-miR-24-3p, mmu-miR-185-5p, mmu-miR-451a, mmu-miR-466m-3p,
mmu-miR-210-3p, mmu-miR-30e-5p, mmu-miR-466b-3p, mmu-miR-136-5p, mmu-miR-1933-5p, mmu-miR-126a-5p, mmu-miR-187-3p, mmu-miR-3964, mmu-miR-290a-5p, mmu-miR-219a-5p, mmu-miR-342-5p, mmu-miR-329-3p, mmu-miR-710, mmu-miR-3086-3p, mmu-miR-29b-1-5p, mmu-miR-130b-3p, mmu-miR-124-3p, mmu-miR-340-5p, mmu-miR-3064-5p, mmu-miR-133a-3p, mmu-miR-3065-5p, mmu-miR-344f-3p, mmu-miR-344c-3p, mmu-miR-1968-5p, mmu-miR-665-3p,
mmu-miR-298-5p, mmu-miR-3093-5p, mmu-miR-1971, mmu-miR-9-5p
